Organism: Homo sapiens
Source: ChEA3 tissue library, prostate
Content: genes co-expressed with the factor in samples of this tissue

Co-expressed genes (300):
DAZ1, H1-9P, SAP25, ACTG1P22, DMRTB1, NUS1P2, TMPRSS5, ACTL8, RSPO4, NMU, RBM38, ESX1, C6orf15, PDCL2, HOXA2, DAZ2, TNFSF8, ISM2, MYCN, PSD2, C7orf33, MFNG, RP11-345F18.1, NOXO1, OLIG2,
HMX2, PIK3R5, PLA2G4A, SMTNL2, RP11-529A4.12, SOX2, LIN28B, NRTN, POU2F3, RP11-330H6.5, CLPSL2, GCK, MSRB1P1, HMX3, POU2AF2, TSPAN12, OLIG1, OLFM3, HOXA3, DGKI, MIR9-1HG, HEPACAM2, CENPV, COL9A3, RGS21,
SPIB, USP41P, CORO2B, LZTS1, RCOR2, APOBEC1, MYBPC2, ASCL2, TUBB2B, ARHGEF19, KCNB2, HLA-DPB2, BMX, IGHV5-78, FADS2B, ATP2A3, MATK, IL17RB, MGAM2, SH2D6, AVPR2, RGS13, INSM1, CTD-2545M3.6, DAZ4,
RP1-302G2.5, DPYSL5, TMEM108, CNR1, IRAG2, HOXC11, SCN3A, DEF6, TLX3, HCK, RP11-358N4.3, RGS14, SAPCD1, RP9P, TTYH1, HOXC5, NCF4, TMEM171, STAC3, AVIL, TRPM5, AGRP, PLEKHJ1, TRIL, HOXC10,
OGDHL, ARHGAP4, HOXA7, GNG13, CSK, TLX1, GUCA1A, HSPA2, TAMALIN, OR13A1, GFI1B, ZFTA, POLR1H, UBTFL1, RP11-392E22.9, SERPINF2, CORO1A, RAB44, RP11-83M16.4, TRIM26BP, OR2A4, DNMT3L, TRGV8, HOXA9, MSH5-SAPCD1,
ALOX5, CALHM6, CNPY1, MGAM, IMP4, UBE2QL1, PSMB8, RP11-540B6.2, NSUN5P2, CHSY3, DGKZ, XXBAC-BPG32J3.20, MYOZ3, TMEM102, SULT4A1, RPL23AP1, MYB, GPR146, PA2G4P4, MT3, PCBP1, COL2A1, SYNGR3, PDE2A, CLDN22,
GPC2, HTR3E, TSTD3P, AC006539.2, NRG2, ENHO, AC005255.3, REC8, PTMA, RASA4DP, HCG22, TDH, CCDC192, HOXA6, SVOPL, AC018641.7, HCG9P5, XXBAC-BPG181B23.6, GJC3, LEMD1, RBFA, NUPR2, RP4-777O23.3, NOL12, TRIM53AP,
RP11-260N14.1, RPIA, IGLV7-35, TRBV27, OR7E83P, C6orf47, RP11-364B14.3, TZMP1, ZBTB12, CTC-250P20.2, NUP210P3, KCNIP4, APOM, MRPS9, MBLAC1, SRA1, SLC38A3, HMGN3, RP11-392E22.5, WHR1, AC073464.7, SNRPCP3, CYP4F25P, LIMD2, DLL3,
TRGV2, PTMAP4, LAMTOR4, ALKAL1, GAPDHS, ADH1B, PNOC, ABHD16A, PYY2, PSMG3, CCL27, CSH2, PXT1, FAM86HP, TLR9, HOXB4, ABCB9, MRPS18C, GNAT3, UNC93B1, CDRT15P1, MTTP, MALSU1, ZBED10P, CTXND1,
IFITM4P, HCG27, RP11-113C12.4, DEFB109A, OSTN, PCBP4, OR7E12P, BIK, RP11-848G14.2, WEE2, SULT1A3, RP11-309L24.4, TOMM40, SEM1, ZCCHC18, ST3GAL1P1, C3orf86P, RPS10P14, PRSS51, HOXA1, NUDT1, MRPS24, RELL2, CPB1, MICE,
AC004967.7, RP11-119D9.4, MOXD2P, YWHABP1, PRR15, ADH1C, CHST4, KCNE5, VMA22, RP13-512J5.1, POLR2J, RP11-834C11.7, SH2B2, PRSS21, ATP6V1G2, CDX1, MRPL42P4, ZNF804A, CD48, RP9, FAM86GP, ACYP2, SPSB4, DOK3, UNC5CL,
BAX, GS1-259H13.13, RBAK-RBAKDN, SNAI1, HRH2, TAS1R3, NAB1, KRT8P33, RP1-199J3.5, RPP25, PPP1R35, PRSS29P, NDUFB2, CCNP, HNRNPCP7, ADAD2, CLIC5, RP11-313C15.2, KCNJ4, MTLN, SCARA5, RP11-434D12.1, RP11-453E17.3, CENPW, RNF2P1

Transcription factor: HOXA4 (homeobox A4)
